# protoheme IX farnesyltransferase activity

Organism: Xenopus tropicalis
Source: Gene Ontology annotations
Aspect: molecular function
Evidence codes: IBA biological aspect of ancestor; IEA electronic annotation

Catalysis of the reaction: protoheme IX + (2E,6E)-farnesyl diphosphate + H2O = heme O + diphosphate.

Genes annotated directly (1):
- cox10 (cytochrome c oxidase assembly factor heme A:farnesyltransferase COX10): enables, IEA; IBA

Identifier: GO:0008495
Synonyms: haem O synthase activity; heme A:farnesyltransferase activity; heme O synthase activity; protohaem IX farnesyltransferase activity
Parent terms: is a prenyltransferase activity
